Organism: Bos taurus
Source: Gene Ontology annotations
Aspect: molecular function
Evidence codes: IEA electronic annotation

Genes annotated directly: enables, IEA (8):
SLC13A1, SLC13A2, SLC13A3, SLC13A4, SLC13A5, SLC5A10, SLC5A9, SLC6A20

Further genes annotated to more specific terms (54):
- E1BHC0
- LOC515755 (solute carrier family 6 (neurotransmitter transporter, glycine), member 9-like)
- LOC540841
- MFSD2A (MFSD2 lysolipid transporter A, lysophospholipid)
- SLC10A2 (solute carrier family 10 member 2)
- SLC10A3 (solute carrier family 10 member 3)
- SLC10A6 (solute carrier family 10 member 6)
- SLC12A1 (solute carrier family 12 member 1)
- SLC12A2 (solute carrier family 12 member 2)
- SLC12A3 (solute carrier family 12 member 3)
- SLC17A2 (solute carrier family 17 member 2)
- SLC17A6 (solute carrier family 17 member 6)
- SLC17A7 (solute carrier family 17 member 7)
- SLC18A2 (solute carrier family 18 member A2)
- SLC1A1 (solute carrier family 1 member 1)
- SLC1A3 (solute carrier family 1 member 3)
- SLC1A7 (solute carrier family 1 member 7)
- SLC20A1 (solute carrier family 20 member 1)
- SLC20A2 (solute carrier family 20 member 2)
- SLC23A2 (solute carrier family 23 member 2)
- SLC28A2 (solute carrier family 28 member 2)
- SLC28A3 (solute carrier family 28 member 3)
- SLC29A1 (solute carrier family 29 member 1)
- SLC34A1 (solute carrier family 34 member 1)
- SLC34A2 (solute carrier family 34 member 2)
- SLC34A3 (solute carrier family 34 member 3)
- SLC38A2 (solute carrier family 38 member 2)
- SLC38A7 (solute carrier family 38 member 7)
- SLC4A10 (solute carrier family 4 member 10)
- SLC4A4 (solute carrier family 4 member 4)
- SLC4A5 (solute carrier family 4 member 5)
- SLC4A7 (solute carrier family 4 member 7)
- SLC4A8 (solute carrier family 4 member 8)
- SLC4A9 (solute carrier family 4 member 9)
- SLC5A1 (solute carrier family 5 member 1)
- SLC5A11 (solute carrier family 5 member 11)
- SLC5A12 (solute carrier family 5 member 12)
- SLC5A3 (solute carrier family 5 member 3)
- SLC5A5 (solute carrier family 5 member 5)
- SLC5A6 (solute carrier family 5 member 6)
- SLC6A1 (solute carrier family 6 member 1)
- SLC6A11 (solute carrier family 6 member 11)
- SLC6A12 (solute carrier family 6 member 12)
- SLC6A13 (solute carrier family 6 member 13)
- SLC6A15 (solute carrier family 6 member 15)
- SLC6A17 (solute carrier family 6 member 17)
- SLC6A2 (solute carrier family 6 member 2)
- SLC6A3 (solute carrier family 6 member 3)
- SLC6A4 (solute carrier family 6 member 4)
- SLC6A5 (solute carrier family 6 member 5)
- SLC6A6 (solute carrier family 6 member 6)
- SLC6A8 (solute carrier family 6 member 8)
- SLC6A9 (solute carrier family 6 member 9)
- SPNS1 (SPNS lysolipid transporter 1, lysophospholipid)

GO term: solute:sodium symporter activity
Enables the transfer of a solute or solutes from one side of a membrane to the other according to the reaction: solute(out) + Na+(out) = solute(in) + Na+(in).
Identifier: GO:0015370
Parent terms: is a sodium ion transmembrane transporter activity; is a solute:monoatomic cation symporter activity
Child terms with annotated genes: amino acid:sodium symporter activity (18); neurotransmitter:sodium symporter activity (1); organic acid:sodium symporter activity (26); myo-inositol:sodium symporter activity (1); D-glucose:sodium symporter activity (3); nucleoside:sodium symporter activity (3); sodium:phosphate symporter activity (8); sodium:bicarbonate symporter activity (6); sodium-dependent multivitamin transmembrane transporter activity (1); potassium:sodium symporter activity (3); galactose:sodium symporter activity (1); monoatomic anion:sodium symporter activity (15); sodium:sulfate symporter activity (1); purine-specific nucleoside:sodium symporter activity (1); lysophospholipid:sodium symporter activity (2); mannose:sodium symporter activity (1); fructose:sodium symporter activity (1)
